myosin complex
Rattus norvegicus, Gene Ontology annotations

A protein complex, formed of one or more myosin heavy chains plus associated light chains and other proteins, that functions as a molecular motor; uses the energy of ATP hydrolysis to move actin filaments or to move vesicles or other cargo on fixed actin filaments; has magnesium-ATPase activity and binds actin. Myosin classes are distinguished based on sequence features of the motor, or head, domain, but also have distinct tail regions that are believed to bind specific cargoes.

Identifier: GO:0016459
Parent terms: is a protein-containing complex; part of actin cytoskeleton
Child terms with annotated genes: myosin II complex (24); unconventional myosin complex (8); actomyosin, myosin complex part (1)
Aspect: cellular component
Evidence codes: IBA biological aspect of ancestor; IDA direct assay; IEA electronic annotation; ISO sequence orthology; TAS traceable author statement

Genes annotated directly (9):
- Myo7a (myosin VIIA): part of, IDA PMID:12466270; IEA
- Myl6 (myosin light chain 6): part of, TAS PMID:2304459
- Bmf (Bcl2 modifying factor): part of, IBA; ISO
- Myo16 (myosin XVI): part of, IDA PMID:11588169; IEA; IBA
- LOC102551071 (myosin light polypeptide 6-like): part of, TAS PMID:2304459
- Myl3 (myosin light chain 3): part of, IDA PMID:14659803; IDA PMID:2044768
- Myo1a (myosin IA): part of, TAS PMID:7779104; IEA
- Myl6l2 (myosin light chain 6 like 2): part of, TAS PMID:2304459
- Myo1d (myosin ID): part of, IDA PMID:8034741; IEA

Genes annotated directly: part of, IEA (29):
- Ccdc102a (coiled-coil domain containing 102A)
- Cgn (cingulin)
- Cgnl1 (cingulin-like 1)
- Myh1 (myosin heavy chain 1)
- Myh13 (myosin heavy chain 13)
- Myh15 (myosin, heavy chain 15)
- Myh2 (myosin heavy chain 2)
- Myh4 (myosin heavy chain 4)
- Myh7b (myosin heavy chain 7B)
- Myo10 (myosin X)
- Myo15a (myosin XVA)
- Myo15b (myosin XVB)
- Myo18a (myosin XVIIIa)
- Myo18b (myosin XVIIIb)
- Myo19 (myosin XIX)
- Myo1b (myosin Ib)
- Myo1c (myosin 1C)
- Myo1e (myosin IE)
- Myo1f (myosin IF)
- Myo1g (myosin IG)
- Myo1h (myosin IH)
- Myo3a (myosin IIIA)
- Myo3b (myosin IIIB)
- Myo5b (myosin Vb)
- Myo5c (myosin VC)
- Myo6 (myosin VI)
- Myo7b (myosin VIIb)
- Myo9a (myosin IXA)
- Myo9b (myosin IXb)

Genes annotated directly: part of, IEA; ISO (9):
Myh6 Myh8 Myh3 Myh7 Myh11 Myh9 Myh14 Myh10 Myo5a

Further genes annotated to more specific terms (10):
- Myl12a (myosin light chain 12A)
- Myl9 (myosin light chain 9)
- Myl12b (myosin light chain 12B)
- Mlph (melanophilin)
- Myl6bl1 (myosin light chain 6B like 1)
- Dynll2 (dynein light chain LC8-type 2)
- Limch1 (LIM and calponin homology domains 1)
- Myl4 (myosin, light chain 4)
- Myl1 (myosin, light chain 1)
- Myl1_v1
